# Bone marrow_CT2_mast cell

Organism: Homo sapiens
Source: Harmonizome dataset HuBMAP ASCT+B Augmented with RNA-seq Coexpression
Set type: cell type
Association: gene-cell type associations from curated genetic association studies
Measurement: association by various assays and literature curation

Genes (9):
- CPA3 (carboxypeptidase A3)
- HDC (histidine decarboxylase)
- KIT (KIT proto-oncogene, receptor tyrosine kinase)
- CLC (Charcot-Leyden crystal galectin)
- MS4A3 (membrane spanning 4-domains A3)
- IL5RA (interleukin 5 receptor subunit alpha)
- GATA2 (GATA binding protein 2)
- TPSAB1 (tryptase alpha/beta 1)
- HPGDS (hematopoietic prostaglandin D synthase)
